GO2000811 negative regulation of anoikis
Rattus norvegicus, miEAA, miRWalk GO mature

microRNAs (3):
- rno-miR-29c-3p
- rno-miR-29a-3p
- rno-miR-34a-5p
